Compound: Cdk1/5 inhibitor
Species: Homo sapiens
Database: Probes & Drugs

Targets (22):
- CCNA2 (cyclin A2): biochemical pActivity 8.0
- CCNB1 (cyclin B1): cellular pActivity 5.01
- CCNE1 (cyclin E1): cellular pActivity 5.25
- CCNT1 (cyclin T1): cellular pActivity 4.85
- CDK1 (cyclin dependent kinase 1): inhibitor; biochemical pActivity 6.22
- CDK2 (cyclin dependent kinase 2): biochemical pActivity 8.0
- CDK5 (cyclin dependent kinase 5): biochemical pActivity 6.4; cellular pActivity 4.86
- CDK5R1 (cyclin dependent kinase 5 regulatory subunit 1): biochemical pActivity 6.4; cellular pActivity 4.86
- CDK9 (cyclin dependent kinase 9): cellular pActivity 4.85
- CYP1A2 (cytochrome P450 family 1 subfamily A member 2): biochemical pActivity 6.5
- CYP2C19 (cytochrome P450 family 2 subfamily C member 19): biochemical pActivity 6.2
- CYP2C9 (cytochrome P450 family 2 subfamily C member 9): biochemical pActivity 5.7
- CYP3A4 (cytochrome P450 family 3 subfamily A member 4): biochemical pActivity 6.9
- EIF2AK2 (eukaryotic translation initiation factor 2 alpha kinase 2): biochemical pActivity 5.22
- GSK3B (glycogen synthase kinase 3 beta): inhibitor; biochemical pActivity 6.0
- IMPA1 (inositol monophosphatase 1): biochemical pActivity 4.8
- KMT2A (lysine methyltransferase 2A): biochemical pActivity 4.4
- LEF: biochemical pActivity 4.8
- MAPT (microtubule associated protein tau): biochemical pActivity 4.4
- MEN1 (menin 1): biochemical pActivity 4.4
- RORC (RAR related orphan receptor C): biochemical pActivity 5.22
- TP53 (tumor protein p53): biochemical pActivity 4.5
